microRNA set: NR3C1
Species: Homo sapiens
Database: miEAA, miRTarBase mature

microRNAs (100):
hsa-miR-6512-3p, hsa-miR-421, hsa-miR-19b-3p, hsa-miR-137-3p, hsa-miR-204-5p, hsa-miR-18a-5p, hsa-miR-32-5p, hsa-miR-22-3p, hsa-miR-127-5p, hsa-miR-4796-3p, hsa-miR-144-3p, hsa-miR-519d-3p, hsa-miR-4755-5p, hsa-miR-374b-5p, hsa-miR-6849-3p, hsa-miR-2355-3p, hsa-miR-196a-3p, hsa-miR-362-3p, hsa-miR-1277-5p, hsa-miR-6800-3p, hsa-miR-4433b-5p, hsa-miR-3609, hsa-miR-623, hsa-miR-3622a-5p, hsa-miR-3941,
hsa-miR-3928-5p, hsa-miR-3162-5p, hsa-miR-5193, hsa-miR-5586-5p, hsa-miR-544a, hsa-miR-5088-3p, hsa-miR-496, hsa-miR-4423-3p, hsa-miR-192-3p, hsa-miR-6768-5p, hsa-miR-369-3p, hsa-miR-4714-3p, hsa-miR-138-5p, hsa-miR-524-5p, hsa-miR-5186, hsa-miR-106a-5p, hsa-miR-4446-5p, hsa-miR-5580-3p, hsa-miR-6868-3p, hsa-miR-3130-3p, hsa-miR-6852-3p, hsa-miR-4652-3p, hsa-miR-329-3p, hsa-miR-3909, hsa-miR-1279,
hsa-miR-1179, hsa-miR-4793-3p, hsa-miR-124-3p, hsa-miR-374a-5p, hsa-miR-17-5p, hsa-miR-5692b, hsa-miR-603, hsa-miR-593-5p, hsa-miR-548ah-5p, hsa-miR-155-5p, hsa-miR-466, hsa-miR-511-3p, hsa-miR-6720-5p, hsa-miR-590-3p, hsa-miR-190a-3p, hsa-miR-4672, hsa-miR-126-5p, hsa-miR-6806-3p, hsa-miR-4646-3p, hsa-miR-3182, hsa-miR-125b-1-3p, hsa-miR-526b-3p, hsa-miR-106b-5p, hsa-miR-4282, hsa-miR-4795-3p,
hsa-miR-6131, hsa-miR-377-3p, hsa-miR-182-5p, hsa-miR-211-5p, hsa-miR-5582-5p, hsa-miR-5590-5p, hsa-miR-4764-5p, hsa-miR-183-5p, hsa-miR-5692c, hsa-miR-660-3p, hsa-miR-4256, hsa-miR-5006-3p, hsa-miR-4699-3p, hsa-miR-130b-3p, hsa-miR-4528, hsa-miR-20a-5p, hsa-miR-93-5p, hsa-miR-1237-3p, hsa-miR-618, hsa-miR-8485, hsa-miR-520d-5p, hsa-miR-20b-5p, hsa-miR-133a-5p, hsa-miR-6757-5p, hsa-miR-1263
